Disease: gallbladder carcinoma
Species: Xenopus tropicalis
Database: Alliance of Genome Resources disease annotations
Description: A gallbladder cancer that has material basis in abnormally proliferating cells derives from epithelial cells.
Identifier: DOID:4948
Synonyms: cancer of the gallbladder; carcinoma of gallbladder
Parent terms: is a carcinoma; is a gallbladder cancer
Child terms with annotated genes: gallbladder adenocarcinoma (4); adenosquamous gallbladder carcinoma (2)
Evidence codes: IEA electronic annotation

Associated genes (24):
- LOC101734865 (histo-blood group ABO system transferase): implicated via orthology, IEA based on ABO (Hsa)
- LOC116406760 (histo-blood group ABO system transferase-like): implicated via orthology, IEA based on ABO (Hsa)
- LOC100492907 (histo-blood group ABO system transferase): implicated via orthology, IEA based on ABO (Hsa)
- antxr1 (ANTXR cell adhesion molecule 1): marker via orthology, IEA based on ANTXR1 (Hsa)
- actr3 (ARP3 actin-related protein 3 homolog): marker via orthology, IEA based on ACTR3 (Hsa)
- LOC100491908 (histo-blood group ABO system transferase): implicated via orthology, IEA based on ABO (Hsa)
- LOC100491571 (histo-blood group ABO system transferase): implicated via orthology, IEA based on ABO (Hsa)
- birc2 (baculoviral IAP repeat containing 2): marker via orthology, IEA based on BIRC3 (Hsa)
- tgfa (transforming growth factor alpha): marker via orthology, IEA based on TGFA (Hsa)
- abo.2 (ABO, alpha 1-3-N-acetylgalactosaminyltransferase and alpha 1-3-galactosyltransferase gene 2): implicated via orthology, IEA based on ABO (Hsa)
- tymp (thymidine phosphorylase): marker via orthology, IEA based on TYMP (Hsa)
- LOC100491742 (histo-blood group ABO system transferase): implicated via orthology, IEA based on ABO (Hsa)
- abo (ABO, alpha 1-3-N-acetylgalactosaminyltransferase and alpha 1-3-galactosyltransferase): implicated via orthology, IEA based on ABO (Hsa)
- abo.4 (ABO, alpha 1-3-N-acetylgalactosaminyltransferase and alpha 1-3-galactosyltransferase gene 4): implicated via orthology, IEA based on ABO (Hsa)
- clptm1l (CLPTM1-like): implicated via orthology, IEA based on CLPTM1L (Hsa)
- ptch1 (patched 1): marker via orthology, IEA based on PTCH1 (Hsa)
- rac1 (Rac family small GTPase 1): marker via orthology, IEA based on RAC1 (Hsa)
- gpx3 (glutathione peroxidase 3): marker via orthology, IEA based on GPX3 (Hsa)
- ubr5 (ubiquitin protein ligase E3 component n-recognin 5): implicated via orthology, IEA based on UBR5 (Hsa)
- mtus1 (microtubule associated scaffold protein 1): marker via orthology, IEA based on MTUS1 (Hsa)
- cfl1 (cofilin 1 (non-muscle)): marker via orthology, IEA based on CFL1 (Hsa)
- tjp1 (tight junction protein 1): marker via orthology, IEA based on TJP1 (Hsa)
- tert (telomerase reverse transcriptase): implicated via orthology, IEA based on TERT (Hsa)
- il10 (interleukin 10): implicated via orthology, IEA based on IL10 (Hsa)

Further genes annotated to more specific terms (4):
- ace (angiotensin I converting enzyme)
- cdk1 (cyclin-dependent kinase 1)
- ddr2 (discoidin domain receptor tyrosine kinase 2)
- ifitm1 (interferon induced transmembrane protein 1)
